Organism: Homo sapiens
Source: miEAA, NPInter precursor

microRNAs (11):
hsa-mir-150, hsa-mir-181c, hsa-mir-181d, hsa-mir-206, hsa-mir-216b, hsa-mir-222, hsa-mir-32, hsa-mir-411, hsa-mir-421, hsa-mir-6766, hsa-mir-6807

microRNA set: NONHSAG050962
